Gene set: regulation of apoptotic process (GO:0042981)
Species: Caenorhabditis elegans
Database: WormEnrichr library GO Biological Process 2018
Set type: genes annotated to a Gene Ontology biological process

Genes (91):
abcf-3, abl-1, ant-1.1, ape-1, arf-1, B0252.1, cam-1, cbp-1, ced-13, ced-4, ced-9, ceh-30, cgh-1, chk-2, chkr-2, cmd-1, csp-2, csp-3, cul-1, cyn-2, cyn-8, cyn-9, dad-1, daf-16, daf-2,
daf-7, dbl-1, dnj-10, dnj-18, dre-1, eel-1, egl-1, egl-15, eif-3.K, eya-1, F09A5.2, F09G2.1, F11E6.8, F59F5.3, flor-1, fsn-1, gck-1, gcn-1, hif-1, him-6, hop-1, icd-1, kin-15, kin-16, kin-23,
kin-30, kin-36, kin-9, let-23, lin-18, maea-1, ned-8, old-1, old-2, pag-3, pal-1, pig-1, pink-1, R09D1.12, R09D1.13, rad-51, scd-2, sel-12, skr-1, sptf-3, svh-2, T22F3.12, tfg-1, tig-2, tig-3,
toe-2, tor-2, ubc-17, unc-129, unc-3, vab-1, ver-1, ver-3, ver-4, vps-41, W03A5.1, W04G5.10, wrn-1, wts-1, Y50D4B.6, zyg-8
